Organism: Caenorhabditis elegans
Source: WormBase anatomy annotations

Genes expressed here (7):
- elt-6 (Transcription factor elt-6): WBPaper00004833
- med-1 (GATA-type domain-containing protein): WBPaper00004636
- nhr-2 (Nuclear hormone receptor family member nhr-2): uncertain, WBPaper00002779
- egl-18 (Putative transcription factor egl-18): WBPaper00004833
- pha-4 (Defective pharyngeal development protein 4): WBPaper00040986; WBPaper00003134
- hnd-1 (Hand transcription factor 1): WBPaper00040986 | uncertain, WBPaper00006002
- gsr-1 (Glutathione reductase, mitochondrial): WBPaper00049591

Genes expressed here: WBPaper00040986 (20):
- aptf-4 (Transcription factor aptf-4)
- tbx-35 (T-box transcription factor tbx-35)
- egl-27 (Egg-laying defective protein 27;GATA-type domain-containing protein)
- ZK185.1 (C2H2-type domain-containing protein;Coiled-coil domain-containing protein 52)
- lin-13 (Zinc finger protein lin-13)
- ref-1 (Regulator of fusion ref-1)
- sea-1 (T-box transcription factor 18)
- hlh-1 (Myoblast determination protein 1 homolog)
- attf-2 (AT hook Transcription Factor family)
- skr-8 (Skp1-related protein)
- med-2 (GATA-type domain-containing protein)
- die-1 (C2H2-type domain-containing protein)
- sdc-2 (Sex determination and dosage compensation protein sdc-2)
- sdz-28 (BTB domain-containing protein)
- B0310.2 (C2H2-type domain-containing protein;Putative zinc finger protein B0310.2)
- hsp-3 (Heat shock 70 kDa protein C)
- lsy-27 (Zinc finger protein lsy-27)
- eor-1 (C2H2-type domain-containing protein;Zinc finger protein)
- mml-1 (BHLH domain-containing protein;Protein WBSCR14 homolog)
- hmg-11 (HMG)

Structure: MSpap
embryonic cell
Identifier: WBbt:0006034
Parent terms: is a embryonic cell
